Organism: Mus musculus
Source: Enrichr library TRANSFAC and JASPAR PWMs
Set type: genes with a predicted binding motif of a transcription factor near the promoter
Resource: http://jaspar.genereg.net/html/DOWNLOAD/

Genes (51):
- Marchf9
- Adamts20 (ADAM metallopeptidase with thrombospondin type 1 motif 20)
- Arf1 (ARF GTPase 1)
- Bmp2 (bone morphogenetic protein 2)
- Crls1 (cardiolipin synthase 1)
- Dag1 (dystroglycan 1)
- Dnajc13 (DnaJ heat shock protein family (Hsp40) member C13)
- Fancc (Fanconi anemia, complementation group C)
- Fcho1 (FCH domain only 1)
- Fgf4 (fibroblast growth factor 4)
- Flywch1 (FLYWCH-type zinc finger 1)
- Foxc2 (forkhead box C2)
- Fsd1l (fibronectin type III and SPRY domain containing 1-like)
- Gm266 (predicted gene 266)
- Gtse1 (G two S phase expressed protein 1)
- Hcar1 (hydrocarboxylic acid receptor 1)
- Hoxd1 (homeobox D1)
- Itgav (integrin alpha V)
- Jade2 (jade family PHD finger 2)
- Lmna (lamin A)
- Ly75 (lymphocyte antigen 75)
- Mecp2 (methyl CpG binding protein 2)
- Mier2 (MIER family member 2)
- Mprip (myosin phosphatase Rho interacting protein)
- Nell2 (NEL-like 2)
- Nemp1 (nuclear envelope integral membrane protein 1)
- Nhsl3 (NHS like 3)
- Nudt18 (nudix hydrolase 18)
- Ovol1 (ovo like zinc finger 1)
- Pik3c3 (phosphatidylinositol 3-kinase catalytic subunit type 3)
- Pola2 (polymerase (DNA directed), alpha 2)
- Ppm1d (protein phosphatase 1D magnesium-dependent, delta isoform)
- Ppp1r26 (protein phosphatase 1, regulatory subunit 26)
- Ppp1r36 (protein phosphatase 1, regulatory subunit 36)
- Rhoa (ras homolog family member A)
- Rims4 (regulating synaptic membrane exocytosis 4)
- Rpn1 (ribophorin I)
- Sbk1 (SH3-binding kinase 1)
- Scube3 (signal peptide, CUB domain, EGF-like 3)
- Sel1l3 (sel-1 suppressor of lin-12-like 3 (C. elegans))
- Set (SET nuclear proto-oncogene)
- Socs2 (suppressor of cytokine signaling 2)
- Spsb4 (splA/ryanodine receptor domain and SOCS box containing 4)
- Stau2 (staufen double-stranded RNA binding protein 2)
- Synj1 (synaptojanin 1)
- Tcta (T cell leukemia translocation altered gene)
- Thra (thyroid hormone receptor alpha)
- Trib2 (tribbles pseudokinase 2)
- Vstm4 (V-set and transmembrane domain containing 4)
- Wnt9b (WNT family member 9B)
- Zfp386 (zinc finger protein 386 (Kruppel-like))

Set: ESR2 (mouse)
